Organism: Homo sapiens
Source: Harmonizome dataset GO Biological Process Annotations 2023
Set type: biological process
Association: gene-biological process associations from curated gene annotations
Measurement: association by literature curation

Genes (8):
- ATOH7 (atonal bHLH transcription factor 7)
- ATP1A2 (ATPase Na+/K+ transporting subunit alpha 2)
- DCANP1 (dendritic cell associated nuclear protein 1)
- MDK (midkine)
- NEUROG1 (neurogenin 1)
- PTN (pleiotrophin)
- TIFAB (TIFA inhibitor)
- USP53 (ubiquitin specific peptidase 53)

Gene set: response to auditory stimulus
Any process that results in a change in state or activity of a cell or an organism (in terms of movement, secretion, enzyme production, gene expression, etc.) as a result of an auditory stimulus. (Gene Ontology, GO_0010996)
Link: http://amigo.geneontology.org/amigo/term/GO_0010996
